Disease: Pentosuria
Species: Homo sapiens
Database: Orphanet rare diseases and associated genes
Description: Pentosuria is an inborn error of metabolism which is characterized by the excretion of 1 to 4 g of the pentose L-xylulose in the urine per day.
Identifier: ORPHA:2843
Parent terms: is a Disorders of pentose/polyol metabolism

Associated genes (1):
- DCXR (dicarbonyl and L-xylulose reductase): disease-causing germline mutation(s), PMID:22042873
